Organism: Homo sapiens
Source: DisGeNET, all sources
Class: Disease or Syndrome

Score 0.1 to 0.3 (19):
- ACTA2 (actin alpha 2, smooth muscle)
- NKX2-5 (NK2 homeobox 5)
- ELN (elastin)
- FBN1 (fibrillin 1)
- FOXE3 (forkhead box E3)
- LOX (lysyl oxidase)
- SMAD3 (SMAD family member 3)
- SMAD6 (SMAD family member 6)
- MAT2A (methionine adenosyltransferase 2A)
- MYH11 (myosin heavy chain 11)
- MYLK (myosin light chain kinase)
- NOTCH1 (notch receptor 1)
- PRKG1 (protein kinase cGMP-dependent 1)
- TGFB2 (transforming growth factor beta 2)
- TGFB3 (transforming growth factor beta 3)
- TGFBR1 (transforming growth factor beta receptor 1)
- TGFBR2 (transforming growth factor beta receptor 2)
- MFAP5 (microfibril associated protein 5)
- GATA5 (GATA binding protein 5)

Score below 0.1, mostly text-mined (6):
ADAM8 ACAN SERPINE1 SERPINE2 RARA EFEMP2

Disease: Ascending aortic dissection
UMLS: C1836653
